Organism: Mus musculus
Source: Enrichr library MGI Mammalian Phenotype Level 4 2024
Set type: genes associated with a phenotype
Resource: http://www.informatics.jax.org/

Genes (10):
Cacna1a Atm Cntn1 Cntnap1 Chp1 Sacs Slc9a6 Slc9a1 Npc1 Ugt8a

Gene set: Abnormal Purkinje Cell Axon Morphology MP:0014329
